Organism: Danio rerio
Source: FishEnrichr library Phenotype GeneRIF Predicted zscore
Set type: genes predicted for the term from their co-expression with genes already linked to it

Genes (107):
vgll4l, cnot8, fgfr1a, ajuba, sfrp1a, cxcr4a, tbxta, med24, etv4, vrtn, dkc1, ctcf, chd7, cdc25b, pou5f3, ezh2, rad21a, arf1, rbmx, dhx16, ddx27, gpc4, gdf3, nipblb, etv5b,
cdc6, porcnl, sox11b, aurka, dtl, ruvbl2, bms1, ptgs2a, racgap1, crabp2b, stm, fzd7b, brd2a, bmp2b, sall4, tp53, metap2b, tbx16, slc43a1a, foxi1, cdt1, hdac1, ssrp1a, rarab, hcfc1a,
ttk, rasl11b, rac1a, gspt1l, snai1a, fzd7a, ctnna1, elavl1a, apela, esco2, ncapd2, actl6a, tdgf1, dld, prim1, med27, lft1, hes3, smad5, snw1, akap12b, sp1, unga, ccnd1, asb11,
aplnra, bmp7a, sox11a, id1, nucleolin, smarca4a, arf5, smo, sae1, smarcc1a, igf2bp1, mapk14a, her7, desi2, cyp26a1, gsc, vangl2, panx1a, dvl2, fbl, mych, ncaph, ror2, sox3, vox,
alcamb, uhrf1, pnn, her1, snu13b, trpv4, cdk2

Gene list: muscle fiber development
